Decreased Splenocyte Number MP:0009339
Mus musculus, Enrichr library MGI Mammalian Phenotype Level 4 2024

Set type: genes associated with a phenotype
Resource: http://www.informatics.jax.org/

Genes (27):
- Akap13 (A kinase anchor protein 13)
- Apc (APC, WNT signaling pathway regulator)
- Asah1 (N-acylsphingosine amidohydrolase 1)
- Atm (ataxia telangiectasia mutated)
- Blnk (B cell linker)
- Btk (Bruton agammaglobulinemia tyrosine kinase)
- Cd34 (CD34 antigen)
- Flt3 (FMS-like tyrosine kinase 3)
- Fos (Fos proto-oncogene, AP-1 transcription factor subunit)
- Ikzf1 (IKAROS family zinc finger 1)
- Lep (leptin)
- Lepr (leptin receptor)
- Lig4 (ligase IV, DNA, ATP-dependent)
- Mtor (mechanistic target of rapamycin kinase)
- Patz1 (POZ (BTB) and AT hook containing zinc finger 1)
- Paxx (non-homologous end joining factor)
- Pole3 (polymerase (DNA directed), epsilon 3 (p17 subunit))
- Prkdc (protein kinase, DNA activated, catalytic polypeptide)
- Rftn1 (raftlin lipid raft linker 1)
- Rnf8 (ring finger protein 8)
- Stat5a (signal transducer and activator of transcription 5A)
- Stat5b (signal transducer and activator of transcription 5B)
- Themis (thymocyte selection associated)
- Twsg1 (twisted gastrulation BMP signaling modulator 1)
- Usp28 (ubiquitin specific peptidase 28)
- Zeb1 (zinc finger E-box binding homeobox 1)
- Zfp36l2 (zinc finger protein 36, C3H type-like 2)
